RHOXF2 (Homo sapiens): relations recorded in curated interaction databases

RHOXF2 interacts with ARID5A (IntAct/BioGRID) [PMID 25416956]; ARMCX2 (BioGRID) [PMID 21516116]; ARSA (IntAct/BioGRID) [PMID 32296183]; ATN1 (BioGRID/HPRD) [PMID 16713569]; ATXN1 (IntAct/BioGRID/HPRD) [PMID 16713569, 32814053]; BATF3 (IntAct/BioGRID) [PMID 32296183]; BOLL (IntAct/BioGRID) [PMID 32296183]; C1orf94 (IntAct/BioGRID) [PMID 32296183]; CAMK2A (IntAct/BioGRID) [PMID 32296183]; CCDC33 (IntAct/BioGRID) [PMID 10688190, 19447967]; CCNK (IntAct/BioGRID) [PMID 16189514]; CEACAM6 (IntAct/BioGRID) [PMID 32296183]; CERCAM (IntAct/BioGRID) [PMID 32296183]; CHAC1 (IntAct/BioGRID/HPRD) [PMID 16189514]; CIMIP2A (IntAct/BioGRID) [PMID 32296183]; CLASRP (IntAct/BioGRID/HPRD) [PMID 16189514]; CLDN7 (IntAct/BioGRID/HPRD) [PMID 16189514]; CREM (IntAct/BioGRID) [PMID 32296183]; CRX (IntAct/BioGRID) [PMID 32296183]; CRYBA1 (IntAct/BioGRID) [PMID 25416956]; DAB1 (IntAct/BioGRID) [PMID 25416956]; DAZAP2 (IntAct/BioGRID/HPRD) [PMID 16189514, 19060904, 25416956, 32296183]; DEDD2 (IntAct/BioGRID) [PMID 20211142]; DTX2 (IntAct/BioGRID/HPRD) [PMID 16189514]; DVL2 (IntAct/BioGRID/HPRD) [PMID 16189514].
RHOXF2 interacts with EFEMP2 (IntAct/BioGRID/HPRD) [PMID 16189514]; EWSR1 (IntAct/BioGRID/HPRD) [PMID 16189514]; FAM168A (IntAct/BioGRID) [PMID 32296183]; FAM168B (IntAct/BioGRID) [PMID 32296183]; FBF1 (BioGRID) [PMID 16189514]; GALNT6 (HPRD) [PMID 16189514]; HMGN2 (IntAct/BioGRID) [PMID 30021884]; HNRNPLL (IntAct/BioGRID) [PMID 25416956]; HOXC13 (IntAct/BioGRID) [PMID 20211142]; HYPK (BioGRID) [PMID 23272104, 32296183]; IFT27 (HPRD) [PMID 16189514]; KHDC4 (IntAct/BioGRID) [PMID 32296183]; KLHDC7B (IntAct/BioGRID) [PMID 32296183]; KRTAP12-2 (IntAct/BioGRID) [PMID 32296183]; KRTAP13-2 (IntAct/BioGRID) [PMID 32296183]; KRTAP13-4 (IntAct/BioGRID) [PMID 32296183]; KRTAP15-1 (IntAct/BioGRID) [PMID 32296183]; KRTAP19-5 (IntAct/BioGRID) [PMID 25416956, 32296183]; KRTAP19-6 (IntAct/BioGRID) [PMID 32296183]; KRTAP19-7 (IntAct/BioGRID) [PMID 25416956, 32296183]; KRTAP26-1 (IntAct/BioGRID) [PMID 32296183]; KRTAP6-1 (IntAct/BioGRID) [PMID 32296183]; KRTAP6-2 (IntAct/BioGRID) [PMID 32296183]; KRTAP7-1 (IntAct/BioGRID) [PMID 32296183]; LASP1 (IntAct/BioGRID) [PMID 25416956, 32296183].
RHOXF2 interacts with LENG8 (IntAct/BioGRID) [PMID 16189514]; LSM4 (BIND/IntAct/BioGRID) [PMID 15231747]; LZTS2 (IntAct/BioGRID/HPRD) [PMID 16189514]; MAGED1 (IntAct/BioGRID) [PMID 25416956, 32296183]; MDFI (IntAct/BioGRID) [PMID 32296183]; MED7 (IntAct/BioGRID) [PMID 20211142]; MGAT5B (BioGRID) [PMID 32296183]; MSX2 (IntAct/BioGRID) [PMID 32296183]; MVP (BioGRID) [PMID 24722188]; NANOG (IntAct/BioGRID) [PMID 20211142]; NEU4 (IntAct/BioGRID/HPRD) [PMID 10688190, 16189514, 19447967, 25416956]; NKX1-2 (BioGRID) [PMID 32296183]; NKX3-1 (IntAct/BioGRID) [PMID 32296183]; PITX1 (IntAct/BioGRID/HPRD) [PMID 16189514]; PLAC8 (BioGRID) [PMID 32296183]; PLOD3 (IntAct/BioGRID/HPRD) [PMID 16189514]; POLR3D (IntAct/BioGRID) [PMID 20211142]; POU2AF1 (IntAct/BioGRID) [PMID 20211142]; PRR20A (BioGRID) [PMID 32296183]; PRR20B (BioGRID) [PMID 32296183]; PRR20C (BioGRID) [PMID 32296183]; PRR20D (IntAct/BioGRID) [PMID 32296183]; PRR20E (BioGRID) [PMID 32296183]; PRR34 (IntAct/BioGRID) [PMID 32296183]; PSMF1 (IntAct/BioGRID/HPRD) [PMID 10688190, 16189514, 19447967].
RHOXF2 interacts with RADIL (IntAct/BioGRID/HPRD) [PMID 16189514]; RAMAC (IntAct/BioGRID/HPRD) [PMID 16189514]; RBFOX1 (IntAct/BioGRID/HPRD) [PMID 16713569, 24722188]; RBFOX2 (IntAct/BioGRID/HPRD) [PMID 16189514, 20211142, 32296183]; RBM11 (IntAct/BioGRID/HPRD) [PMID 16189514]; RBPMS (IntAct/BioGRID/HPRD) [PMID 16189514, 25416956, 32296183]; RBPMS2 (IntAct/BioGRID) [PMID 32296183]; RNF31 (BioGRID) [PMID 27545878]; RNF4 (IntAct/BioGRID) [PMID 32296183]; SERF2 (IntAct/BioGRID/HPRD) [PMID 16189514]; SNAPC1 (IntAct/BioGRID) [PMID 20211142]; STARD3 (HPRD) [PMID 16189514]; SUMO1 (IntAct/BioGRID) [PMID 25416956]; TENT5A (BioGRID) [PMID 32296183]; TENT5B (IntAct/BioGRID/HPRD) [PMID 16189514, 32296183]; TENT5C (IntAct/BioGRID) [PMID 25416956]; TENT5D (IntAct/BioGRID/HPRD) [PMID 16189514]; TEP1 (IntAct/BioGRID) [PMID 32296183]; TLE5 (IntAct/BioGRID) [PMID 25416956]; TMCC2 (IntAct/BioGRID) [PMID 25416956]; TOLLIP (IntAct/BioGRID/HPRD) [PMID 10688190, 16189514, 19447967, 31515488, 32296183]; TRIP13 (IntAct/BioGRID) [PMID 19060904, 25416956, 32296183]; UBAP2 (IntAct/BioGRID) [PMID 32296183]; UBE2DNL (IntAct) [PMID 19549727]; UBE2I (BioGRID) [PMID 21516116].
RHOXF2 interacts with UPF1 (BIND/IntAct/BioGRID/HPRD) [PMID 15231747]; UTP6 (IntAct/BioGRID) [PMID 16189514]; VAC14 (IntAct/BioGRID) [PMID 25416956, 32296183]; VENTX (IntAct/BioGRID) [PMID 32296183]; VPS25 (IntAct/BioGRID/HPRD) [PMID 16189514]; WARS2 (HPRD) [PMID 16189514]; ZBTB32 (IntAct/BioGRID/HPRD) [PMID 10688190, 16189514, 19447967, 20211142, 25416956, 26871637 and 1 more]; ZNF683 (IntAct/BioGRID) [PMID 32296183].